Gene set: PMC2729372-pone.0006792.s005.xls-up-regulate-HUGOname
Species: Homo sapiens
Database: Enrichr library Rummagene signatures
Study: PMC2729372
Set type: gene sets mined from supplementary tables of open-access papers
Resource: https://rummagene.com/

Labelled up (805):
ABCA6, ABCA8, ABCA9, ABCB6, ACSL1, ACVR1, ACYP2, ADA, ADAM17, ADAM21, ADAM22, ADAMTS1, ADGRF5, ADGRG6, ADGRL4, ADH5, ADM, ADPRM, AFDN, AHCY, AIFM2, AK3, AKR1C1, AKR1C2, AKR1C3,
AKR1C4, ALDH1A2, ALDH1A3, ALG12, ALLC, ALPL, AMELX, AMELY, AMPD3, ANGPTL1, ANKRD7, ANPEP, ANTXR2, AOX1, APBB2, APOA4, APOBEC2, APOD, APOE, APOL1, APOL2, APOL6, ARHGAP6, ARHGEF15, ARRDC2,
ASAP3, ASB13, ASIP, ASPN, ASTN1, ATF4, ATF5, ATG13, ATP5MC2, ATP6V1B2, AUH, B4GALNT1, BAALC, BABAM2, BCL2L13, BCL6, BEST1, BHLHE40, BIRC3, BIRC5, BLVRB, BMAL1, BORCS5, BRI3, BTG1,
C1QA, C1R, C1S, C2CD2, C7, C9, CA6, CALB1, CALCOCO2, CAMTA2, CARD6, CARS1, CASP1, CASS4, CBLB, CBS, CCDC3, CCL2, CCN5, CCNG1, CCNI, CD33, CD55, CD5L, CD82,
CD8A, CD93, CDH12, CDH7, CDKN1C, CDKN2A, CEACAM1, CEACAM5, CEACAM6, CEACAM7, CEBPB, CEBPD, CEBPG, CELF2, CERT1, CES1, CES1P1, CETN1, CFB, CFD, CFH, CFHR1, CFHR2, CHI3L1, CHRDL2,
CHST2, CHST7, CIDEC, CILP, CLCA4, CLDN1, CLGN, CLIC5, CLN3, CLU, CMA1, CNNM2, CNOT12, CNTN3, COL17A1, COL4A6, COL6A3, COL9A1, COL9A3, COLGALT1, COLGALT2, COPS8, CORO2B, CORO6, COX7A1,
CPE, CPM, CREG1, CRELD1, CRLF1, CRYGA, CRYL1, CSNK2A2, CST3, CST5, CSTA, CSTB, CTCFL, CTDSPL2, CTNS, CTSA, CTSB, CTSD, CTSK, CTSL, CTSO, CTSV, CUTC, CXCL1, CXCL2,
CXCL3, CYB5R1, CYLC1, CYP3A43, CYP3A5, CYP4F3, CYP4V2, CYP7B1, CYSTM1, CYTH3, DAZAP2, DDIT3, DDIT4, DDX4, DEAF1, DEPP1, DFFA, DGKB, DHRS3, DHX58, DKK1, DLGAP4, DMAC2L, DNAH9, DNAI2,
DNAJB9, DNPEP, DOK2, DOK5, DPP4, DPP7, DSC2, DSEL, DSPP, DTNB, DUSP23, DUSP3, DUSP5, DUSP6, DYRK3, EDEM1, EDN2, EDNRB, EEF2, EFR3B, EGFR, EIF1, EIF2S3, EIF2S3B, EIF3D,
EIF3E, ELANE, ELF1, EMP1, EPHX1, EPS8, ESR1, ESR2, ETV4, EVA1C, F3, FABP3, FABP4, FADS1, FAH, FAM107A, FAM162A, FAM20A, FAM216A, FANCM, FAXDC2, FBLN2, FBLN5, FBXO32, FBXO6,
FCGRT, FCSK, FDPS, FGF23, FGF4, FGFR1, FICD, FJX1, FKBP5, FMNL2, FMO2, FMO3, FMOD, FOXN3, FOXO1, FOXO3, FPR2, FPR3, FRZB, FTH1, FTL, FUT8, FUT9, FXYD1, FYCO1,
FZD3, FZD4, GALC, GALNS, GAS6, GAS7, GASK1B, GBGT1, GBP1, GBP2, GBP3, GCHFR, GCLC, GDF15, GDF5, GGT5, GLB1, GLB1L, GLRX, GLUL, GNPDA1, GNPTG, GOT1, GPC3, GPM6B,
GPNMB, GPR137B, GPR171, GPX1, GPX2, GPX3, GPX4, GRB10, GRIK5, GRM1, GRN, GSTT4, GYPC, H2AC18, H2AC19, H2AC4, H2AC8, H4C1, H4C11, H4C12, H4C13, H4C14, H4C15, H4C16, H4C2,
H4C3, H4C4, H4C5, H4C6, H4C8, H4C9, HBB, HBD, HCLS1, HERC6, HEXB, HMGCL, HMOX1, HRK, HSD11B1, HSD17B11, HSD17B14, HSD17B2, HSD17B4, HSPA1B, HSPB8, HTR1F, HTR2B, HUNK, IAPP,
ICAM1, ICOS, IER5, IFI30, IFI44L, IFIT3, IFITM1, IFITM3, IFNGR1, IGBP1, IGBP1C, IGF2, IL12A, IL15RA, IL17RC, IL1R1, IL24, IMMP2L, INHBB, INMT, INO80B, INSIG1, INSR, IRAK1, IRF1,
IRS2, IRX4, ISG15, ISL1, ISLR, ITGB8, ITPKC, ITPR3, JAGN1, KCNJ15, KCNK10, KCNK15, KDR, KDSR, KIT, KL, KLF1, KLF5, KLF9, KLHL10, KLHL21, KLK11, KLK13, KRT32, KRT33A,
KRT71, KRTAP3-3, LACTB, LACTB2, LAMA2, LAMA3, LAMB1, LAMC1, LAMTOR3, LDLR, LECT2, LETMD1, LGALS3, LGALS3BP, LGALS8, LHFPL2, LHFPL6, LILRA1, LILRA2, LILRA3, LILRA4, LILRA6, LILRB1, LILRB2, LILRB5,
LIN28A, LIPT1, LITAF, LPAR6, LPIN1, LRMDA, LRP2, LRRC8D, LSS, LTBR, LY96, LYPLA2, M6PR, MAFF, MAGEB1, MAGEB2, MAGEB4, MAN1C1, MANBA, MANF, MAP4K3, MAP4K4, MAPKAPK3, MATN3, MCL1,
MCOLN1, MDM2, MECOM, MED26, MED28, MED6, MEGF9, MEPE, MFAP5, MGAT4B, MGLL, MGST2, MID1IP1, MITF, MMD, MME, MPZL1, MRGPRX2, MRGPRX3, MSC, MT1X, MT2A, MTSS1, MTX1, MUC17,
MUC4, MX1, MX2, MXI1, MYBPH, MYO10, MYOT, NCK1, NCOA7, NDRG1, NDRG2, NDUFB3, NEBL, NEDD9, NEK6, NFE2, NFKB1, NFKBIA, NFKBIE, NHSL1, NID1, NINJ1, NLGN4X, NLGN4Y, NMNAT2,
NNMT, NOB1, NOP53, NOX1, NPAS2, NPC1, NPC2, NR1D1, NR4A3, NRCAM, NTRK3, NUDT14, OGFRL1, OGN, OLFM3, OMA1, OPN1SW, OR1F1, OR1F2P, OR52A5, OSBPL3, OSER1, OXA1L, P2RX4, P2RX5,
PARD3, PARD3B, PARP12, PAX8, PC, PCBD1, PCDHA10, PCDHGC3, PCK2, PCYOX1, PDE1A, PDGFD, PDGFRA, PDGFRL, PDK4, PDPN, PER1, PGBD5, PGLS, PHC2, PHKA1, PHYH, PI4KB, PIK3R1, PILRB,
PIR, PKNOX1, PKP2, PLA2G4C, PLAU, PLEKHF1, PLEKHO2, PLIN2, PLSCR1, PLXDC2, PNMA2, PNRC1, POLR1D, PON1, POU1F1, POU6F1, PPL, PPP1R15A, PPP1R17, PRDM15, PRDM6, PRG4, PRICKLE1, PROS1, PRUNE2,
PRXL2A, PSG1, PSG3, PSG4, PSG6, PSG7, PSG8, PSG9, PSMB8, PTDSS2, PTER, PTGDS, PTGIS, PTPRO, PTPRR, PTX3, RAB29, RAB3IL1, RAMP2, RBPMS, RCBTB2, RELB, RENBP, RGCC, RGL1,
RGN, RIN2, RIPK3, RNF130, RNF135, RNF167, RNF24, RNPEPL1, ROM1, RORB, RPF2, RPGRIP1, RPL13, RPL17, RPL28, RPL36, RPP25, RPS19, RPS27, RPS6KA2, RRAGC, RSL24D1, RSPH1, SAMHD1, SAT1,
SAT2, SCARB1, SCD, SDC4, SDCBP, SEC14L1, SELENOP, SEMA3E, SEMA4B, SEPHS2, SERGEF, SERINC3, SERPINA3, SERPINE1, SERPINF1, SERPINF2, SERPING1, SESN2, SFRP1, SH3GL2, SH3GL3, SH3TC2, SHMT1, SHOC2, SIGLEC6,
SLA2, SLAMF6, SLC12A6, SLC18A2, SLC18B1, SLC26A6, SLC28A2, SLC2A12, SLC2A14, SLC2A3, SLC31A2, SLC35A1, SLC35F2, SLC3A2, SLC40A1, SLC43A1, SLC44A1, SLC4A10, SLC4A9, SLC7A7, SLITRK1, SMARCD2, SMIM3, SMPDL3A, SNCA,
SNX9, SOCS2, SOD2, SOD3, SORBS1, SOX5, SPACA9, SPART, SPOCK1, SPRY2, SQOR, SQSTM1, SREBF1, SRGAP1, SRPX, SRPX2, SSH2, STAT3, STAT5A, STEAP1, STEAP1B, STMN2, STMN3, STOM, STON1,
STON1-GTF2A1L, STRADB, SUGCT, SULT1B1, SULT1E1, SULT2A1, SUSD6, SUV39H2, SYN3, SYNE3, SYT4, SYTL4, TAS2R13, TBC1D8, TCF21, TCN2, TENT5C, TEX2, TFPI, TFPT, TGFBR2, TGFBR3, TIFA, TIMP3, TKT,
TKTL1, TLR4, TM7SF2, TMBIM1, TMEM126B, TMEM147, TMEM176B, TMEM204, TMEM38B, TNFAIP2, TNFAIP3, TNFAIP6, TNFRSF11B, TNFRSF8, TNFSF10, TNFSF12, TNFSF12-TNFSF13, TNFSF13, TNIP1, TOM1, TPP1, TRIB3, TRIM35, TRIM47, TRMO,
TSHZ1, TSKS, TSPAN2, TSPAN5, TTPAL, TXNIP, TYSND1, UBE2B, UBE2H, UBE2L6, UBIAD1, UCP1, UGCG, UNC5B, UPK1A, UPP1, USP46, UVRAG, VARS2, VAT1, VDR, VEGFB, VIT, VPS41, VRK3,
VRTN, VWA8, WARS1, WASF3, WBP2, WDR19, WDR35, WDR82, WIF1, WNK4, XPC, XPNPEP2, XPOT, YARS1, YBEY, YBX3, ZBTB16, ZBTB21, ZBTB43, ZC2HC1C, ZFP36, ZHX3, ZIC5, ZMYM6, ZNF106,
ZNF277, ZNF365, ZNF395, ZNF436, ZNF597
